Organism: Homo sapiens
Source: Enrichr library Jensen TISSUES
Set type: genes or proteins expressed in a tissue or cell type
Resource: http://tissues.jensenlab.org/

Genes (41):
ACP5, AGPS, APEX1, AZIN2, BGLAP, BMP2, BMP4, BMP7, BRAT1, CALU, DNAJC22, FGF2, GDF5, GUSB, IFITM5, IGF1, KIN, KRT6A, LLGL1, LRBA, MPI, MRS2, MT-TI, MUC5B, MUSTN1,
NSL1, PTH, RIT1, RUNX2, SAC3D1, SAXO6, SOST, SOX9, SP7, SPP1, SRA1, TGFB1, TIMM10B, TNFSF11, TRIT1, VEGFA

Gene set: Callus
